Organism: Homo sapiens
Source: Rat Genome Database disease ontology annotations
Evidence codes: IAGP association of genotype and phenotype

Genes annotated directly (3):
- MVD (mevalonate diphosphate decarboxylase): IAGP from ClinVar PMID:25741868; IAGP from ClinVar PMID:30942823
- PMVK (phosphomevalonate kinase): IAGP from ClinVar PMID:30942823
- SLC17A9 (solute carrier family 17 member 9): IAGP from ClinVar PMID:25741868

Further genes annotated to more specific terms (3):
FDPS, MVK, RNU12

Disease: porokeratosis
A heritable disorder of faulty keratinization characterized by the proliferation of abnormal clones of KERATINOCYTES and lesions showing varying atrophic patches surrounded by an elevated, keratotic border. These keratotic lesions can progress to overt cutaneous neoplasm. Several clinical variants are recognized, including porokeratosis of Mibelli, linear porokeratosis, disseminated superficial actinic porokeratosis, palmoplantar porokeratosis, and punctate porokeratosis.
Identifier: DOID:3805
Synonyms: disseminated superficial actinic porokeratosis; linear porokeratosis; palmoplantar porokeratosis; punctate porokeratosis
Parent terms: is a keratosis; is a Genetic Skin Diseases
Child terms with annotated genes: Porokeratosis 3, Multiple Types (1); Porokeratosis 7, Multiple Types (1); Porokeratosis 9, Multiple Types (1); Porokeratosis, Disseminated Superficial Actinic, 3 (1); Craniosynostosis, Anal Anomalies, and Porokeratosis (1); Porokeratosis, Disseminated Superficial Actinic, 8 (1); Porokeratosis 1, Multiple Types (1)
